GO term: fatty acid amide hydrolase activity
Species: Rattus norvegicus
Database: Gene Ontology annotations
Description: Catalysis of the hydrolysis of a fatty acid amide to yield a fatty acid.
Identifier: GO:0017064
Parent terms: is a hydrolase activity, acting on carbon-nitrogen (but not peptide) bonds, in linear amides
Aspect: molecular function
Evidence codes: IBA biological aspect of ancestor; IDA direct assay; IEA electronic annotation; IMP mutant phenotype; ISO sequence orthology; ISS sequence or structural similarity

Genes annotated directly (3):
- Asah1 (N-acylsphingosine amidohydrolase 1): enables, IEA
- Faah (fatty acid amide hydrolase): enables, IDA PMID:12734197; IMP PMID:17545313; IDA PMID:17649977; IDA PMID:9122178; 3 more
- Naaa (N-acylethanolamine acid amidase): enables, IEA; ISS; ISO
